Organism: Homo sapiens
Source: Harmonizome dataset GO Biological Process Annotations 2015
Set type: biological process

Genes (13):
ADA, BCL3, CMTM7, GPR183, ITFG2, LGALS1, LGALS8, MALT1, NKX2-3, PLCG2, PLCL2, POU2F2, PTK2B

Gene list: mature b cell differentiation
The process in which transitional stage B cells acquire the specialized features of mature B cells in the spleen. (Gene Ontology, GO_0002335)
Link: http://amigo.geneontology.org/amigo/term/GO:0002335
